Disease: platelet-type bleeding disorder 19
Species: Homo sapiens
Database: Rat Genome Database disease ontology annotations
Description: A blood platelet disease characterized by autosomal recessive inheritance of epistaxis, spontaneous hematomas, severe thrombocytopenia, menorrhagia, ovarian cyst ruptures, and abnormal megakaryocytic clusters that has material basis in homozygous mutation in the PRKACG gene on chromosome 9q21.
Identifier: DOID:0111048
Synonyms: BDPLT19; severe autosomal recessive macrothrombocytopenia
Parent terms: is a autosomal recessive disease; is a blood platelet disease; is a Inherited Blood Coagulation Disease; is a Hemorrhage
Evidence codes: IAGP association of genotype and phenotype

Genes annotated directly (1):
- PRKACG (protein kinase cAMP-activated catalytic subunit gamma): IAGP from ClinVar; IAGP from OMIM; IAGP from ClinVar PMID:25741868
